Organism: Homo sapiens
Source: Harmonizome dataset DisGeNET Gene-Disease Associations
Set type: disease
Association: gene-disease associations curated from genetic association studies
Measurement: genetic association by data aggregation from genome-wide association and other genetic association studies

Genes (20):
MTHFR, HLA-DRB1, CYP1A2, GSTM1, CYP1B1, GSTP1, NAT2, HPGDS, EMP1, NAT1, GSTM2, GSTK1, CYP2E1, G6PD, GSTT1, NQO1, RBM45, UGT1A1, SULT1A1, SLCO6A1

Gene set: Slow Acetylator Due To N-Acetyltransferase Enzyme Variant
Link: https://www.disgenet.org/browser/0/1/0/C1827377
